Set: hbv
Species: Homo sapiens
Database: Harmonizome dataset GeneRIF Biological Term Annotations
Set type: biological term
Association: gene-biological term associations from literature-supported statements describing functions of genes
Measurement: association by literature curation

Genes (249):
IFNGR1, EIF4E, ESR1, CHORDC1, ADIPOQ, MIR196A2, PML, AGO2, TLR7, MIR146A, IL2, APOE, ABCA4, IL22, SMARCE1, RIPK2, IL27, TIMP3, LEPR, APOA1, CXCL9, ERCC4, MIR22, ASGR1, GSTT1,
MMP3, SERPINB3, DDX3X, IL17A, IRF3, MIR15A, SRPK2, ERCC3, PLSCR1, AFP, TLR2, CTNNB1, AICDA, CD40, HLA-DPB1, HLA-DQA1, CCL22, CLEC4M, PPIA, NR2F1, JAK1, NFKBIA, CD274, OAS1, INPP5K,
MIR16-1, UBE2L3, CXCR1, PDCD1LG2, MIR34C, CD28, APOBEC3G, HLA-DQB1, IL1RN, VPS4A, IL1B, APOC3, CD209, DNAJB4, FUT2, MTTP, CRTC1, IL18, MIR152, IGF2, MKI67, SSB, HMOX1, HS3ST3B1, IFNB1,
CXCL12, IRF1, ISG20, HLA-DPA1, PTGS2, IL1RAP, IFNGR2, VWF, PTPN3, TGFB1, GFUS, IL10RB, FAP, KIF1B, NR0B2, NR2C2, MAP1LC3A, IL21R, MTHFR, SPINK1, GSTM1, MIR373, IL4, HSP90B1, NR1H4,
PPARA, CXCL10, NEWENTRY, EIF2AK2, MIR34B, KDM6A, MIR26B, APOBEC3B, HSPA5, IFNL1, CCL4, CYP2E1, GNLY, CYP27B1, MDM2, CD86, HLA-DRB1, CEACAM1, APOM, IL12B, CD24, NFIB, GSTP1, APOBEC3C, CTLA4,
TLR9, KMT2B, IL10, TP73, CCL5, MIR371A, SUZ12, TIMP1, MIR125A, HLA-A, OGG1, MBL2, ILF2, SPP1, IFNA1, MIR501, TP53, MIR141, SELE, CIITA, PRKCB, FASLG, FURIN, SRPK1, HNF4A,
MICA, PTK2, SLC10A1, CRHR2, HLA-C, KLRK1, CD244, APOBEC3F, PDGFRB, DNMT1, HSPD1, MFN2, MIR122, TLR4, TBX21, STAT1, CISH, MCM3AP, MIR372, TLR3, XRCC1, MIR130A, SAMHD1, VPS4B, FN1,
TAP2, CAV1, IFNG, TNFSF10, PROX1, RAB7A, MAVS, ILF3, EGF, GRIN2A, MMP9, KIR3DL1, BCL2, HAVCR2, APOBEC3H, HLA-B, PDGFB, VEGFA, AKT1, CCL2, ICAM1, MYD88, LAMTOR5, IDO1, ASS1,
IL32, FGL2, DDB1, RAC1, IFNAR2, TNF, PLK1, MCM7, CCR5, HNRNPK, GOLM1, TERT, MIR34A, MIR106B, IL6, HSP90AA1, MUC2, NFKB1, MX1, IL21, FAS, STAT4, MIR192, FTL, RXRA,
TNFRSF10B, FOXO1, YY1, TAP1, PCNA, ZMYM2, HNF1A, AIM2, IFNAR1, IL12A, RAB5A, AP1G2, TNFRSF10A, PSMB8, GLI1, TENT2, CD2, SERPINB4, PDCD1, CDH1, IFNL3, VDR, APOH, SPG21
